Disease: Congenital sialidosis type 2
Species: Homo sapiens
Database: Orphanet rare diseases and associated genes
Identifier: ORPHA:93400
Parent terms: is a Sialidosis type 2

Associated genes (1):
- NEU1 (neuraminidase 1): disease-causing germline mutation(s), PMID:14695530 PMID:19568825
